ITT (HMDB00189)
Homo sapiens, Enrichr library HMDB Metabolites

Set type: enzymes and proteins linked to a metabolite
Resource: http://www.hmdb.ca/downloads

Genes (25):
- UCKL1 (uridine-cytidine kinase 1 like 1)
- UCK1 (uridine-cytidine kinase 1)
- HK2 (hexokinase 2)
- ENTPD8 (ectonucleoside triphosphate diphosphohydrolase 8)
- PFKL (phosphofructokinase, liver type)
- CANT1 (calcium activated nucleotidase 1)
- NME7 (NME/NM23 family member 7)
- ENTPD3 (ectonucleoside triphosphate diphosphohydrolase 3)
- PCK1 (phosphoenolpyruvate carboxykinase 1)
- NME2 (NME/NM23 nucleoside diphosphate kinase 2)
- ITPA (inosine triphosphatase)
- PKLR (pyruvate kinase L/R)
- PFKM (phosphofructokinase, muscle)
- GCK (glucokinase)
- PKM (pyruvate kinase M1/2)
- NME1 (NME/NM23 nucleoside diphosphate kinase 1)
- SUCLA2 (succinate-CoA ligase ADP-forming subunit beta)
- NME6 (NME/NM23 nucleoside diphosphate kinase 6)
- PFKP (phosphofructokinase, platelet)
- UCK2 (uridine-cytidine kinase 2)
- HK3 (hexokinase 3)
- SUCLG1 (succinate-CoA ligase GDP/ADP-forming subunit alpha)
- SUCLG2 (succinate-CoA ligase GDP-forming subunit beta)
- ENTPD1 (ectonucleoside triphosphate diphosphohydrolase 1)
- NME4 (NME/NM23 nucleoside diphosphate kinase 4)
